microRNA set: central nervous system development (GO:0007417)
Species: Rattus norvegicus
Database: miEAA, GO Annotations indirect mature

microRNAs (32):
- rno-miR-101a-3p
- rno-miR-124-3p
- rno-miR-132-3p
- rno-miR-141-3p
- rno-miR-144-3p
- rno-miR-181a-5p
- rno-miR-192-5p
- rno-miR-195-5p
- rno-miR-200a-3p
- rno-miR-200b-3p
- rno-miR-200c-3p
- rno-miR-21-3p
- rno-miR-21-5p
- rno-miR-212-3p
- rno-miR-215
- rno-miR-216a-5p
- rno-miR-222-3p
- rno-miR-25-3p
- rno-miR-26a-5p
- rno-miR-26b-5p
- rno-miR-290
- rno-miR-30a-5p
- rno-miR-30b-5p
- rno-miR-30c-5p
- rno-miR-34a-5p
- rno-miR-351-5p
- rno-miR-374-5p
- rno-miR-429
- rno-miR-450a-5p
- rno-miR-494-3p
- rno-miR-92a-3p
- rno-miR-9a-5p
